# pattern specification process

Organism: Homo sapiens
Source: Harmonizome dataset GO Biological Process Annotations 2015
Set type: biological process

Any developmental process that results in the creation of defined areas or spaces within an organism to which cells respond and eventually are instructed to differentiate. (Gene Ontology, GO_0007389)

Genes (379):
ABI1, ACD, ACVR1, ACVR2A, ACVR2B, AHI1, AIDA, ALDH1A2, ALG5, ALX1, ALX3, ALX4, APC, ARC, ARL13B, ARL6, ASPH, ATM, ATP6AP2, AURKA, AXIN1, AXIN2, BARX1, BASP1, BBS7,
BCOR, BHLHE22, BMP2, BMP4, BMP5, BMP7, BMPR1A, BMPR1B, BMPR2, BPTF, BTG2, C2CD3, CCDC39, CCDC40, CDON, CDX1, CDX2, CDX4, CELSR1, CELSR2, CER1, CFC1, CHSY1, CITED1, CITED2,
COBL, COL4A1, CRB2, CRIPTO, CRKL, CTNNB1, CTNNBIP1, CXCL12, CXCR4, CYP26A1, CYP26B1, CYP26C1, DAAM2, DAND5, DISP1, DLL1, DLL3, DLL4, DLX1, DLX2, DMRTA2, DNAAF1, DNAAF19, DNAAF4, DNAH5,
DPCD, DSCAML1, DUSP6, DVL2, DYNC2H1, DYNC2LI1, EDN1, EDNRA, EFNB1, EGR2, EMX1, EMX2, EN1, ENG, EOMES, EP300, EPB41L5, ERBB4, EYA1, FBXL15, FEZF1, FEZF2, FGF10, FGF8, FGFR2,
FKBP8, FLT1, FOXA1, FOXA2, FOXB1, FOXC1, FOXC2, FOXD1, FOXF1, FOXH1, FOXJ1, FRAT1, FRS2, FST, FUZ, FZD5, GALNT11, GAS1, GATA4, GBX2, GDF11, GDF2, GDF3, GLI1, GLI2,
GLI3, GNA13, GPC3, GREM1, GREM2, GRHL3, GRSF1, GSC, GSX2, HES5, HES7, HEY1, HEY2, HHEX, HHIP, HIPK1, HIPK2, HNF1B, HOXA1, HOXA10, HOXA11, HOXA2, HOXA3, HOXA4, HOXA5,
HOXA6, HOXA7, HOXA9, HOXB1, HOXB2, HOXB3, HOXB4, HOXB5, HOXB6, HOXB7, HOXB8, HOXB9, HOXC10, HOXC11, HOXC13, HOXC4, HOXC5, HOXC6, HOXC8, HOXC9, HOXD10, HOXD11, HOXD12, HOXD13, HOXD3,
HOXD8, HOXD9, HTT, IFT122, IFT172, IFT25, IFT52, IFT54, IFT57, IFT88, IHH, INTU, INVS, IRX1, IRX2, IRX3, IRX4, ISL1, KAT2A, KDM6A, KIF3B, KMT2A, LDB1, LEF1, LEFTY1,
LFNG, LHX1, LHX2, LMX1B, LRP4, LRP5, LRP6, MAFB, MDFI, MDGA2, MEF2C, MEGF8, MEOX1, MEOX2, MESP1, MESP2, MFNG, MIB1, MID1, MKKS, MLLT3, MNS1, MNX1, MSGN1, MSX1,
MSX2, MTF2, MYF5, MYF6, NANOG, NCKAP1, NEUROD1, NFATC3, NFATC4, NKX2-1, NKX2-5, NKX3-1, NKX3-2, NME7, NODAL, NOG, NOTCH1, NOTCH2, NOTCH4, NOTO, NPHP3, NR2F1, NR2F2, NRARP, NRG3,
NRP1, NTF4, ODAD2, OOEP, OSR1, OTX1, OTX2, OVOL2, PALB2, PAX1, PAX2, PAX3, PAX6, PAX7, PAX8, PBX1, PBX2, PBX3, PCDH8, PCGF2, PCSK5, PCSK6, PGAP1, PITX2, PKD1L1,
PKD2, PLXNA2, PLXND1, POFUT1, PRKDC, PROP1, PSEN1, PSEN2, PTCH1, RAB23, RARG, RAX, RBM15, RBPJ, RELN, RFNG, RING1, RIPPLY1, RIPPLY2, RNF111, RNF2, ROR2, RPGRIP1L, RTTN, SATB2,
SCMH1, SEMA3C, SEMA3E, SEMA5A, SENP2, SETDB2, SF3B1, SFRP1, SFRP2, SHH, SHROOM3, SIM2, SIX1, SIX2, SIX3, SKI, SMAD1, SMAD2, SMAD3, SMAD4, SMAD5, SMAD6, SMARCD3, SMO, SNAI1,
SOSTDC1, SOX17, SP8, SRF, SSBP3, STC1, STIL, STK4, SYNGAP1, TBR1, TBX1, TBX18, TBX20, TBX3, TBX5, TBX6, TBXT, TCAP, TCF15, TCF7L1, TCTN1, TFAP2A, TGFBR1, TGFBR2, TGIF1,
TMEM107, TP53, TP63, TSHZ1, TTC21B, TTC8, TULP3, UNCX, VANGL2, VAX2, VEGFA, WLS, WNT1, WNT2B, WNT3, WNT3A, WNT5A, WNT6, WNT7A, WNT7B, WNT8B, WT1, XRCC2, YY1, ZBTB16,
ZEB1, ZEB2, ZIC1, ZIC3

Link: http://amigo.geneontology.org/amigo/term/GO:0007389
